# cerebrooculofacioskeletal syndrome 3

Organism: Mus musculus
Source: Alliance of Genome Resources disease annotations
Evidence codes: IEA electronic annotation

A cerebrooculofacioskeletal syndrome that has material basis in homozygous mutation in the ERCC5 gene on chromosome 13q33.

Associated genes (1):
- Ercc5 (excision repair cross-complementing rodent repair deficiency, complementation group 5): implicated via orthology, IEA based on ERCC5 (Hsa)

Identifier: DOID:0080913
Synonyms: COFS3
Parent terms: is a cerebrooculofacioskeletal syndrome
